# lipoyltransferase activity

Organism: Gallus gallus
Source: Gene Ontology annotations
Aspect: molecular function
Evidence codes: IBA biological aspect of ancestor

Catalysis of the reaction: (R)-lipoyl-5'-AMP + L-lysyl-[lipoyl-carrier protein] = (R)-N6-lipoyl-L-lysyl-[lipoyl-carrier protein] + AMP + 2 H+.

Genes annotated directly (1):
- LIPT1 (lipoyltransferase 1): enables, IBA

Identifier: GO:0017118
Parent terms: is a acyltransferase activity, transferring groups other than amino-acyl groups
